Signature: Breast_Bauer10_21genes
Species: Homo sapiens
Database: GeneSigDB
Description: Table 1. Genes up-regulated in CAF compared with NF Abbreviations: CAF  carcinoma-associated fibroblasts; NF  normal fibroblasts.
Tissue: Breast
Study organism: Human
Platform: affy_U133Plus2
Source paper: PMID 20062080, Table11

Genes (21):
AC112641.1, CCN4, COL10A1, ERG, GALNT3, GATA3, GJA5, HBEGF, IGFBP2, LYN, LZTS1, MIR147B, RASGRF2, SLC24A3, ST6GALNAC5, SUGCT, SYNPO, TFAP2A, TFAP2C, TGFB2, TNFSF4
